Set: Peritoneal_fluid
Species: Homo sapiens
Database: Enrichr library Jensen TISSUES
Set type: genes or proteins expressed in a tissue or cell type
Resource: http://tissues.jensenlab.org/

Genes (12):
ALB, CCL2, CXCL8, HSA-MIR-130A-5P, IL10, IL1B, IL6, MIR4270, PAEP, SERPINE1, TNF, VEGFA
